Organism: Homo sapiens
Source: miEAA, miRPathDB WikiPathways mature

microRNAs (71):
hsa-let-7b-3p, hsa-miR-106a-5p, hsa-miR-1179, hsa-miR-1181, hsa-miR-1277-3p, hsa-miR-132-5p, hsa-miR-1322, hsa-miR-133a-5p, hsa-miR-138-5p, hsa-miR-140-5p, hsa-miR-145-5p, hsa-miR-1537-3p, hsa-miR-155-5p, hsa-miR-198, hsa-miR-199a-5p, hsa-miR-200b-3p, hsa-miR-200c-3p, hsa-miR-203a-3p, hsa-miR-204-5p, hsa-miR-205-5p, hsa-miR-206, hsa-miR-21-5p, hsa-miR-214-3p, hsa-miR-22-3p, hsa-miR-223-3p,
hsa-miR-23a-3p, hsa-miR-24-1-5p, hsa-miR-27a-3p, hsa-miR-30a-5p, hsa-miR-3162-3p, hsa-miR-33a-5p, hsa-miR-33b-5p, hsa-miR-34a-5p, hsa-miR-34b-3p, hsa-miR-34c-5p, hsa-miR-374c-3p, hsa-miR-378b, hsa-miR-378d, hsa-miR-378e, hsa-miR-378f, hsa-miR-378h, hsa-miR-378i, hsa-miR-381-3p, hsa-miR-381-5p, hsa-miR-423-5p, hsa-miR-4263, hsa-miR-429, hsa-miR-4312, hsa-miR-433-3p, hsa-miR-4434,
hsa-miR-451a, hsa-miR-4666a-3p, hsa-miR-4787-5p, hsa-miR-485-3p, hsa-miR-5011-3p, hsa-miR-5087, hsa-miR-509-3-5p, hsa-miR-509-5p, hsa-miR-5094, hsa-miR-5591-3p, hsa-miR-5703, hsa-miR-576-5p, hsa-miR-601, hsa-miR-6069, hsa-miR-6755-5p, hsa-miR-6781-5p, hsa-miR-6835-3p, hsa-miR-6841-5p, hsa-miR-9-3p, hsa-miR-9-5p, hsa-miR-92a-1-5p

microRNA set: Sudden Infant Death Syndrome (SIDS) Susceptibility Pathways
